cellular response to progesterone stimulus
Bos taurus, Gene Ontology annotations

Any process that results in a change in state or activity of a cell (in terms of movement, secretion, enzyme production, gene expression, etc.) as a result of a progesterone stimulus.

Identifier: GO:0071393
Parent terms: is a response to progesterone; is a cellular response to steroid hormone stimulus; is a cellular response to ketone
Aspect: biological process
Evidence codes: IEA electronic annotation

Genes annotated directly (1):
- VPS54 (VPS54 subunit of GARP complex): involved in, IEA
